Set: myofibril (GO:0030016)
Species: Caenorhabditis elegans
Database: WormEnrichr library GO Cellular Component AutoRIF Predicted zscore
Set type: genes predicted for the term from their co-expression with genes already linked to it

Genes (200):
ace-2 acy-3 alp-1 asb-2 atgp-1 bam-2 bar-1 blmp-1 C05D10.4 C11E4.6 C14A4.12 C14H10.3 C34F6.10 cdh-1 ceh-18 cor-1 cpna-1 cpna-2 D2092.4 dapk-1 deb-1 dec-7 dep-1 dig-1 dim-1
dlk-1 dnbp-1 dpf-1 dyc-1 dys-1 eff-1 egl-13 egl-15 egl-19 egl-44 egl-8 emb-9 eps-8 exc-5 exc-7 F07A11.4 F10G8.8 F13D2.1 F14B8.5 F21C10.7 F22E12.1 F32B5.7 F35A5.1 F35H10.10 F36G3.1
F42C5.9 F43B10.1 F44B9.2 F54D1.6 fbxl-4 fdgt-1 feh-1 fln-2 frm-3 fut-8 gei-1 gei-15 gfrl-1 gldi-9 gon-1 got-1.2 grh-1 gyg-1 hda-4 hif-1 him-4 hlb-1 hsp-25 hum-4 hum-6
ifa-1 ifb-1 ifd-1 ifo-1 ifp-1 inx-1 inx-13 inx-5 itx-1 jph-1 K09A9.6 kcc-2 ketn-1 kin-2 kin-29 kin-36 klp-3 klp-4 kola-1 kvs-5 lec-3 let-2 let-805 lev-10 lev-11
lim-9 lin-14 maph-1.1 mca-2 mct-4 mig-6 mlc-1 mlk-1 mpz-1 mrp-1 mup-2 mup-4 mxt-1 myo-1 myo-2 myo-3 ncx-2 nep-2 nhl-1 nhr-3 nkb-3 nlg-1 nrfl-1 oac-46 par-1
pat-12 pat-2 pat-4 pes-7 plc-1 pqn-35 prmn-1 ptc-3 ptp-1 rga-5 rig-6 rpy-1 rrc-1 saeg-1 sem-4 set-30 sfxn-5 shn-1 slo-1 sma-5 soc-2 sorb-1 spv-1 T12D8.9 T13H5.1
T19D12.1 T21B6.3 T23E7.2 T23F2.2 T28D6.4 tag-278 tag-343 tax-6 tln-1 tmc-2 tmem-24 tns-1 tnt-3 tpa-1 trak-1 tric-1B.1 twk-8 uig-1 unc-112 unc-13 unc-15 unc-36 unc-43 unc-44 unc-49
unc-52 unc-53 unc-68 unc-70 unc-73 unc-82 unc-83 unc-89 unc-95 unc-96 vab-10 vab-19 vha-12 vha-20 vha-5 W05B5.1 W05F2.4 wdr-62 Y43F8B.1 Y45F10B.13 ZC190.4 zfh-2 zig-12 zoo-1 zyx-1
